Organism: Homo sapiens
Source: miEAA, GO Annotations indirect mature

microRNAs (12):
hsa-miR-130b-3p, hsa-miR-137-3p, hsa-miR-186-3p, hsa-miR-3941, hsa-miR-466, hsa-miR-4672, hsa-miR-4731-3p, hsa-miR-4801, hsa-miR-496, hsa-miR-605-5p, hsa-miR-6504-3p, hsa-miR-93-5p

microRNA set: citrate transport (GO:0015746)
